GOBP_POSITIVE_REGULATION_OF_ENDOPLASMIC_RETICULUM_UNFOLDED_PROTEIN_RESPONSE
Homo sapiens, MSigDB 2026.2.Hs, GO biological process

positive regulation of endoplasmic reticulum unfolded protein response

Exact source: GO:1900103

Members (13):
- BAK1 (BCL2 antagonist/killer 1)
- PTPN1 (protein tyrosine phosphatase non-receptor type 1)
- ERN1 (endoplasmic reticulum to nucleus signaling 1)
- ATF6 (activating transcription factor 6)
- PIK3R1 (phosphoinositide-3-kinase regulatory subunit 1)
- TMEM33 (transmembrane protein 33)
- BBC3 (BCL2 binding component 3)
- DAB2IP (DAB2 interacting protein)
- SHISA5 (shisa family member 5)
- BOK (BCL2 family apoptosis regulator BOK)
- BCL2L11 (BCL2 like 11)
- AGR2 (anterior gradient 2, protein disulphide isomerase family member)
- BAX (BCL2 associated X, apoptosis regulator)
